Set: craniopharyngioma
Species: Homo sapiens
Database: Harmonizome dataset DISEASES Text-mining Gene-Disease Association Evidence Scores
Set type: disease
Association: gene-disease associations from automated text-mining of biomedical literature
Measurement: association by text-mining

Genes (89):
- POMC (proopiomelanocortin)
- AVP (arginine vasopressin)
- IGF1 (insulin like growth factor 1)
- PRL (prolactin)
- TRH (thyrotropin releasing hormone)
- PROP1 (PROP paired-like homeobox 1)
- MCM6 (minichromosome maintenance complex component 6)
- SCRT1 (scratch family transcriptional repressor 1)
- INS (insulin)
- FAR2 (fatty acyl-CoA reductase 2)
- LEP (leptin)
- GHRL (ghrelin and obestatin prepropeptide)
- ADAMDEC1 (ADAM like decysin 1)
- IGFBP3 (insulin like growth factor binding protein 3)
- GNRH1 (gonadotropin releasing hormone 1)
- GHRH (growth hormone releasing hormone)
- SUDS3 (SIN3A corepressor complex component SDS3)
- HCRT (hypocretin neuropeptide precursor)
- PYY (peptide YY)
- IGFBP1 (insulin like growth factor binding protein 1)
- GH1 (growth hormone 1)
- NDUFS3 (NADH:ubiquinone oxidoreductase core subunit S3)
- MIER1 (MIER1 transcriptional regulator)
- KRT8 (keratin 8)
- RBP2 (retinol binding protein 2)
- POU1F1 (POU class 1 homeobox 1)
- GHRHR (growth hormone releasing hormone receptor)
- MMP20 (matrix metallopeptidase 20)
- FABP5 (fatty acid binding protein 5)
- CTNNB1 (catenin beta 1)
- SATB2 (SATB homeobox 2)
- LGALS3 (galectin 3)
- HESX1 (HESX homeobox 1)
- KRT7 (keratin 7)
- NR4A3 (nuclear receptor subfamily 4 group A member 3)
- CYS1 (cystin 1)
- GHR (growth hormone receptor)
- EPCAM (epithelial cell adhesion molecule)
- CRABP2 (cellular retinoic acid binding protein 2)
- SST (somatostatin)
- INTS11 (integrator complex subunit 11)
- THEM4 (thioesterase superfamily member 4)
- KITLG (KIT ligand)
- CA9 (carbonic anhydrase 9)
- PLAUR (plasminogen activator, urokinase receptor)
- RUNX2 (RUNX family transcription factor 2)
- OR10A4 (olfactory receptor family 10 subfamily A member 4)
- BMP2 (bone morphogenetic protein 2)
- MID2 (midline 2)
- AIP (AHR interacting HSP90 co-chaperone)
- KRT14 (keratin 14)
- AGRP (agouti related neuropeptide)
- ENAM (enamelin)
- PTTG1 (PTTG1 regulator of sister chromatid separation, securin)
- VEGFA (vascular endothelial growth factor A)
- LEPR (leptin receptor)
- TIMP4 (TIMP metallopeptidase inhibitor 4)
- SULT1A1 (sulfotransferase family 1A member 1)
- MKI67 (marker of proliferation Ki-67)
- MTAP (methylthioadenosine phosphorylase)
- TP53 (tumor protein p53)
- PCNA (proliferating cell nuclear antigen)
- SP7 (Sp7 transcription factor)
- IDH1 (isocitrate dehydrogenase (NADP(+)) 1)
- GSK3B (glycogen synthase kinase 3 beta)
- AMELY (amelogenin Y-linked)
- B4GALT5 (beta-1,4-galactosyltransferase 5)
- FXYD5 (FXYD domain containing ion transport regulator 5)
- KRT5 (keratin 5)
- AMELX (amelogenin X-linked)
- LEF1 (lymphoid enhancer binding factor 1)
- CST7 (cystatin F)
- MIR145 (microRNA 145)
- MC4R (melanocortin 4 receptor)
- SHH (sonic hedgehog signaling molecule)
- MCAM (melanoma cell adhesion molecule)
- GC (GC vitamin D binding protein)
- CTSL (cathepsin L)
- IVL (involucrin)
- CTSK (cathepsin K)
- AHSG (alpha 2-HS glycoprotein)
- MIR21 (microRNA 21)
- KRT19 (keratin 19)
- ITGB3 (integrin subunit beta 3)
- MMP7 (matrix metallopeptidase 7)
- MMP9 (matrix metallopeptidase 9)
- TIMP2 (TIMP metallopeptidase inhibitor 2)
- PROM1 (prominin 1)
- MMP3 (matrix metallopeptidase 3)
